Organism: Rattus norvegicus
Source: Gene Ontology annotations
Aspect: biological process
Evidence codes: IEA electronic annotation; ISO sequence orthology; ISS sequence or structural similarity

Genes annotated directly (1):
- Sox9 (SRY-box transcription factor 9): involved in, ISS; IEA; ISO

Genes annotated directly: acts upstream of or within, ISO (4):
Axin2 Ihh Scube2 Trip11

Further genes annotated to more specific terms (13):
- Atf2 (activating transcription factor 2)
- Col27a1 (collagen type XXVII alpha 1 chain)
- Cst5 (cystatin D)
- Ctdspl2 (CTD small phosphatase like 2)
- Ext1 (exostosin glycosyltransferase 1)
- Matn1 (matrilin 1)
- Nppc (natriuretic peptide C)
- Poc1a (POC1 centriolar protein A)
- Rarg (retinoic acid receptor, gamma)
- Serpinh1 (serpin family H member 1)
- Smpd3 (sphingomyelin phosphodiesterase 3)
- Tgfbr2 (transforming growth factor, beta receptor 2)
- Tsku (tsukushi, small leucine rich proteoglycan)

GO term: chondrocyte differentiation involved in endochondral bone morphogenesis
The process in which a chondroblast acquires specialized structural and/or functional features of a chondrocyte that will contribute to the development of a bone. A chondrocyte is a polymorphic cell that forms cartilage.
Identifier: GO:0003413
Parent terms: is a chondrocyte differentiation; part of cartilage development involved in endochondral bone morphogenesis
Child terms with annotated genes: growth plate cartilage chondrocyte differentiation (12); chondrocyte development involved in endochondral bone morphogenesis (11)
